Favorable prognostic genes in Skin Cutaneous Melanoma (TCGA)
Homo sapiens, Human Protein Atlas

Genes (55):
- CORO1A (coronin 1A): (potential, p 9.01e-5)
- CD7 (CD7 molecule): (potential, p 9.26e-6)
- TYROBP (transmembrane immune signaling adaptor TYROBP): (potential, p 9.23e-5)
- LGALS1 (galectin 1): (potential, p 4.92e-4)
- PLA2G2D (phospholipase A2 group IID): (potential, p 1.01e-4)
- CCL5 (C-C motif chemokine ligand 5): (potential, p 3.10e-4)
- CD52 (CD52 molecule): (potential, p 9.61e-4)
- ITGA3 (integrin subunit alpha 3): (potential, p 8.80e-4)
- DAXX (death domain associated protein): (potential, p 7.91e-4)
- CCRL2 (C-C motif chemokine receptor like 2): (potential, p 3.87e-4)
- IL2RB (interleukin 2 receptor subunit beta): (potential, p 6.40e-4)
- RGS10 (regulator of G protein signaling 10): (potential, p 2.12e-4)
- LY9 (lymphocyte antigen 9): (potential, p 3.48e-4)
- IL32 (interleukin 32): (potential, p 2.23e-4)
- TBC1D10C (TBC1 domain family member 10C): (potential, p 2.83e-5)
- CD2 (CD2 molecule): (potential, p 1.87e-4)
- CRELD1 (CRELD disulfide isomerase 1): (potential, p 1.60e-4)
- CTLA4 (cytotoxic T-lymphocyte associated protein 4): (potential, p 8.73e-4)
- GNLY (granulysin): (potential, p 4.02e-4)
- C16orf54 (chromosome 16 open reading frame 54): (potential, p 6.63e-4)
- RHOH (ras homolog family member H): (potential, p 1.29e-4)
- REEP2 (receptor accessory protein 2): (potential, p 8.60e-4)
- CNNM2 (cyclin and CBS domain divalent metal cation transport mediator 2): (potential, p 7.96e-4)
- TRAV8-3 (T cell receptor alpha variable 8-3): (potential, p 5.72e-4)
- WAS (WASP actin nucleation promoting factor): (potential, p 2.88e-4)
- PDE6G (phosphodiesterase 6G): (potential, p 2.68e-4)
- SLAMF8 (SLAM family member 8): (potential, p 7.44e-4)
- ATP1A3 (ATPase Na+/K+ transporting subunit alpha 3): (potential, p 2.62e-4)
- NR4A3 (nuclear receptor subfamily 4 group A member 3): (potential, p 3.00e-4)
- TMEM108 (transmembrane protein 108): (potential, p 3.82e-5)
- CD6 (CD6 molecule): (potential, p 6.31e-4)
- NAT16 (N-acetyltransferase 16 (putative)): (potential, p 5.24e-5)
- TAPBP (TAP binding protein): (potential, p 2.18e-4)
- CCL3 (C-C motif chemokine ligand 3): (potential, p 4.21e-4)
- NFAM1 (NFAT activating protein with ITAM motif 1): (potential, p 2.81e-5)
- FCN3 (ficolin 3): (potential, p 9.24e-4)
- TBPL2 (TATA-box binding protein like 2): (potential, p 3.99e-5)
- CST7 (cystatin F): (potential, p 1.59e-4)
- IL2RG (interleukin 2 receptor subunit gamma): (potential, p 2.33e-4)
- CD27 (CD27 molecule): (potential, p 7.12e-5)
- LMAN2L (lectin, mannose binding 2 like): (potential, p 8.15e-4)
- SF3B5 (splicing factor 3b subunit 5): (potential, p 7.03e-4)
- DOK2 (docking protein 2): (potential, p 5.77e-5)
- VAV1 (vav guanine nucleotide exchange factor 1): (potential, p 9.98e-4)
- CXCR3 (C-X-C motif chemokine receptor 3): (potential, p 7.53e-5)
- PTPRCAP (protein tyrosine phosphatase receptor type C associated protein): (potential, p 9.82e-4)
- LAIR1 (leukocyte associated immunoglobulin like receptor 1): (potential, p 8.76e-4)
- ISG20 (interferon stimulated exonuclease gene 20): (potential, p 3.31e-4)
- MT-ATP6 (mitochondrially encoded ATP synthase 6): (potential, p 2.00e-4)
- CCL4 (C-C motif chemokine ligand 4): (potential, p 1.19e-5)
- LCK (LCK proto-oncogene, Src family tyrosine kinase): (potential, p 4.21e-5)
- SOCS1 (suppressor of cytokine signaling 1): (potential, p 6.20e-6)
- NFKB2 (nuclear factor kappa B subunit 2): (potential, p 1.19e-4)
- TNFRSF12A (TNF receptor superfamily member 12A): (potential, p 4.95e-4)
- TRBV27 (T cell receptor beta variable 27): (potential, p 4.96e-4)
